PEX19 (Homo sapiens): relations recorded in curated interaction databases

PEX19 interacts with ABCD1 (BIND/IntAct/BioGRID/HPRD) [PMID 10777694, 11883941, 20531392]; ABCD2 (BIND/IntAct/BioGRID/HPRD) [PMID 10704444, 10777694, 11883941]; ABCD3 (BIND/IntAct/BioGRID/HPRD) [PMID 10704444, 10777694, 11453642, 11883941, 14709540, 21102411]; ABHD12 (IntAct/BioGRID) [PMID 26186194, 28514442, 33961781]; ACBD5 (BioGRID) [PMID 34079125]; ACOX3 (BioGRID) [PMID 33961781]; AKAP1 (BioGRID) [PMID 34079125]; ASPM (IntAct/BioGRID) [PMID 26186194, 28514442, 33961781]; ATF2 (BIND) [PMID 15546613]; ATG16L1 (BioGRID) [PMID 37689310]; ATG2A (IntAct) [PMID 31412244]; ATP13A2 (IntAct/BioGRID) [PMID 26186194, 28514442, 33961781]; ATP5MK (BioGRID) [PMID 33961781]; B3GALT6 (IntAct/BioGRID) [PMID 26186194, 28514442, 33961781]; BAP1 (BioGRID) [PMID 35446349]; BCAR1 (BioGRID) [PMID 33001583]; BCL2L11 (IntAct/BioGRID) [PMID 32296183]; BORCS6 (BioGRID) [PMID 34079125]; BTNL9 (BioGRID) [PMID 33961781]; C3orf18 (BioGRID) [PMID 33961781]; C3orf33 (IntAct/BioGRID) [PMID 26186194, 28514442, 33961781]; CA14 (IntAct/BioGRID) [PMID 26186194, 28514442, 33961781]; CD274 (BioGRID) [PMID 32941674, 33961781]; CD33 (IntAct/BioGRID) [PMID 26186194, 28514442, 33961781]; CD40 (BioGRID) [PMID 33961781].
PEX19 interacts with CDC25A (IntAct/BioGRID) [PMID 21988832]; CDK5R1 (BIND) [PMID 12096124]; CENPO (BioGRID) [PMID 33961781]; CENPP (IntAct/BioGRID) [PMID 26186194, 28514442, 33961781]; CFTR (IntAct) [PMID 29924966, 36012204]; CHST7 (IntAct/BioGRID) [PMID 26186194, 28514442, 33961781]; CHSY1 (IntAct/BioGRID) [PMID 26186194, 28514442, 33961781]; CMSS1 (IntAct/BioGRID) [PMID 26186194, 28514442, 33961781]; COMTD1 (IntAct/BioGRID) [PMID 26186194, 28514442, 33961781]; COX15 (BioGRID) [PMID 32877691]; COX8A (BioGRID) [PMID 34079125]; CUL4B (BioGRID) [PMID 22038470]; CYC1 (IntAct/BioGRID) [PMID 26186194, 28514442, 33961781]; DCAKD (BioGRID) [PMID 33961781]; DEFB136 (BioGRID) [PMID 33961781]; DHFR2 (BioGRID) [PMID 34079125]; DIRAS3 (BioGRID) [PMID 34079125]; DLG4 (IntAct/BioGRID) [PMID 21653829]; DNAJB13 (BioGRID) [PMID 33957083]; DNAJC11 (BioGRID) [PMID 33961781]; DSTN (BioGRID) [PMID 22939629]; DYRK1A (BioGRID) [PMID 31024071]; E2F1 (BIND) [PMID 11799066, 11799067, 15706352, 15731768]; E2F2 (BIND) [PMID 15706352]; E2F3 (BIND) [PMID 15706352].
PEX19 interacts with E2F4 (BIND) [PMID 11799066, 11799067, 15525513, 15706352, 15782160, 15861133]; EGFR (IntAct/BioGRID) [PMID 15657067, 23956138, 34591642]; EGLN1 (BioGRID) [PMID 26186194]; EGR2 (BIND) [PMID 11909874]; EGR3 (BIND) [PMID 11909874]; EIF1B (IntAct/BioGRID) [PMID 21988832]; ELAVL1 (BioGRID) [PMID 19322201]; EPHA1 (IntAct/BioGRID) [PMID 28514442, 33961781]; EXD2 (IntAct/BioGRID) [PMID 26186194, 28514442, 33961781]; EXOG (IntAct/BioGRID) [PMID 26186194, 28514442, 33961781]; EXT1 (IntAct/BioGRID) [PMID 26186194, 28514442, 33961781]; F11R (IntAct/BioGRID) [PMID 21988832]; F2RL1 (BioGRID) [PMID 33961781]; FAF2 (IntAct/BioGRID) [PMID 22119785, 26186194, 26389662, 28514442, 33961781]; FAM174A (IntAct/BioGRID) [PMID 26186194, 28514442, 33961781]; FAM20B (IntAct/BioGRID) [PMID 26186194, 28514442, 33961781]; FAR2 (IntAct/BioGRID) [PMID 26186194, 28514442, 33961781]; FAS (BioGRID) [PMID 34917906]; FBXO30 (BioGRID) [PMID 26186194]; FCGBP (BIND) [PMID 12096124]; FIS1 (BioGRID) [PMID 32877691]; FKBP7 (IntAct/BioGRID) [PMID 25416956]; FOXM1 (BIND) [PMID 15654331]; GALNT16 (IntAct/BioGRID) [PMID 26186194, 28514442, 33961781]; GALNT2 (IntAct/BioGRID) [PMID 26186194, 28514442, 33961781].
PEX19 interacts with GLB1L2 (IntAct/BioGRID) [PMID 26186194, 28514442, 33961781]; GLCE (IntAct/BioGRID) [PMID 26186194, 28514442, 33961781]; GLE1 (BioGRID) [PMID 29395067]; GOLGA2 (BioGRID) [PMID 33961781]; GPR45 (BioGRID) [PMID 33961781]; GRPR (BioGRID) [PMID 33961781]; GSKIP (IntAct/BioGRID) [PMID 21988832]; HACD3 (BioGRID) [PMID 25036637]; HADHB (BioGRID) [PMID 26186194, 33961781]; HAX1 (BioGRID) [PMID 32877691]; HIGD2A (IntAct/BioGRID) [PMID 26186194, 28514442, 33961781]; HINT3 (IntAct/BioGRID) [PMID 26186194, 28514442, 33961781]; HS2ST1 (IntAct/BioGRID) [PMID 26186194, 28514442, 33961781]; HSD17B11 (IntAct/BioGRID) [PMID 26186194, 28514442, 33961781]; HSPB1 (BioGRID) [PMID 22939629]; IFNB1 (IntAct/BioGRID) [PMID 32296183]; IL23A (IntAct/BioGRID) [PMID 25416956, 32296183]; IQCF1 (BioGRID) [PMID 26186194, 33961781]; IQGAP3 (IntAct/BioGRID) [PMID 26186194, 28514442, 33961781]; IRF3 (IntAct/BioGRID) [PMID 21988832]; JARID2 (BIND) [PMID 15542826]; JUN (BIND) [PMID 15546613]; KCNAB2 (BioGRID) [PMID 33961781]; KCNN4 (BioGRID) [PMID 33961781]; KDM5A (BIND) [PMID 15949438].
PEX19 interacts with KIFAP3 (IntAct/BioGRID) [PMID 21988832]; LETM1 (BioGRID) [PMID 33961781]; LETMD1 (IntAct/BioGRID) [PMID 26186194, 28514442, 33961781]; MANEAL (IntAct/BioGRID) [PMID 26186194, 28514442, 33961781]; MARCHF5 (BioGRID) [PMID 32877691, 34747980]; MBD1 (BIND) [PMID 14633992]; MBTPS1 (BioGRID) [PMID 26186194]; MECP2 (BIND) [PMID 14633992]; MED6 (BIND) [PMID 15808511]; MFSD5 (IntAct/BioGRID) [PMID 21988832]; MGAT2 (IntAct/BioGRID) [PMID 26186194, 28514442, 33961781]; MOSPD2 (IntAct/BioGRID) [PMID 26186194, 28514442, 33961781]; MRPL20 (IntAct/BioGRID) [PMID 26186194, 28514442, 33961781]; MTARC2 (IntAct/BioGRID) [PMID 26186194, 28514442, 33961781]; MTCH1 (BioGRID) [PMID 32877691]; MUL1 (IntAct/BioGRID) [PMID 26186194, 28514442, 33961781]; MYO1D (IntAct/BioGRID) [PMID 26186194, 28514442, 33961781]; MYO5A (IntAct/BioGRID) [PMID 26186194, 28514442, 33961781]; MYO5B (IntAct/BioGRID) [PMID 26186194, 28514442, 33961781]; MYO5C (IntAct/BioGRID) [PMID 26186194, 28514442, 33961781]; NAT14 (IntAct/BioGRID) [PMID 26186194, 28514442, 33961781]; NAT8L (IntAct/BioGRID) [PMID 32296183]; NDN (IntAct) [PMID 32529326]; NMT2 (BioGRID) [PMID 33961781]; NUBP2 (BioGRID) [PMID 22939629].
PEX19 interacts with NUDCD2 (BioGRID) [PMID 22939629]; OCIAD1 (BioGRID) [PMID 32877691]; OIP5 (IntAct/BioGRID) [PMID 21988832]; P2RY6 (IntAct/BioGRID) [PMID 30833792]; PARP1 (BIND) [PMID 15808511]; PEX10 (BIND/IntAct/BioGRID/HPRD) [PMID 10704444, 11390669, 12096124]; PEX11A (BioGRID/HPRD) [PMID 10704444, 20531392]; PEX11B (BIND/IntAct/BioGRID/HPRD) [PMID 10704444, 11390669, 12096124, 14709540, 20531392, 25416956 and 4 more]; PEX12 (BIND/IntAct/BioGRID/HPRD) [PMID 10704444, 11390669, 12096124]; PEX13 (BIND/IntAct/BioGRID/HPRD) [PMID 10704444, 11390669, 12096124, 20531392]; PEX14 (BIND/IntAct/BioGRID) [PMID 10704444, 12096124, 19197237, 21525035, 26264872, 29997244 and 2 more]; PEX16 (BIND/IntAct/BioGRID/HPRD) [PMID 11390669, 12096124, 14709540, 16280322, 20531392, 25416956 and 7 more]; PEX2 (IntAct/BioGRID) [PMID 20531392, 33961781]; PEX26 (IntAct/BioGRID) [PMID 20531392, 30366024, 32296183]; PEX3 (BIND/IntAct/BioGRID/HPRD) [PMID 10430017, 10704444, 11390669, 11883941, 12096124, 16189514 and 17 more]; PEX5 (IntAct) [PMID 21525035]; PGAP4 (BioGRID) [PMID 26186194]; PLD6 (IntAct/BioGRID) [PMID 26186194, 28514442, 33961781]; PMP22 (BioGRID/HPRD) [PMID 10704444, 14709540]; PNKD (IntAct/BioGRID) [PMID 26186194, 28514442]; POLE (BioGRID) [PMID 26344197]; POLE2 (BioGRID) [PMID 26344197]; POLR2A (BIND) [PMID 15899964]; POMGNT1 (BioGRID) [PMID 26186194]; PPIB (IntAct/BioGRID) [PMID 25416956, 32296183].
PEX19 interacts with PSMA5 (BioGRID) [PMID 26344197]; PSMB1 (BioGRID) [PMID 26344197]; PSMB4 (BioGRID) [PMID 26344197]; PSMD6 (BioGRID) [PMID 26344197]; PSORS1C2 (IntAct/BioGRID) [PMID 32296183]; PTGER3 (BioGRID) [PMID 33961781]; PTOV1 (IntAct/BioGRID) [PMID 26186194, 28514442, 33961781]; PTPN4 (IntAct/BioGRID) [PMID 27880917]; PTPRN (BioGRID) [PMID 27432908]; PXMP2 (IntAct/BioGRID) [PMID 11590176, 14709540, 21102411, 26186194, 28514442, 33961781 and 1 more]; PXMP4 (IntAct/BioGRID/HPRD) [PMID 10704444, 14709540]; QPCTL (IntAct/BioGRID) [PMID 26186194, 28514442, 33961781]; RAB9A (BioGRID) [PMID 34079125]; RB1 (BIND) [PMID 15949438]; RBL2 (BIND) [PMID 15525513, 15861133]; RDH12 (IntAct/BioGRID) [PMID 26186194, 28514442, 33961781]; RHOBTB1 (BIND) [PMID 15949438]; RHOT1 (IntAct/BioGRID) [PMID 26186194, 28514442, 33961781]; RHOT2 (BioGRID) [PMID 32877691]; RIGI (BioGRID) [PMID 32513696]; RMDN3 (BioGRID) [PMID 33961781]; SCCPDH (IntAct/BioGRID) [PMID 26186194, 28514442, 33961781]; SCO2 (BioGRID) [PMID 33961781]; SELENON (IntAct/BioGRID) [PMID 26186194, 28514442, 33961781]; SELENOT (IntAct/BioGRID) [PMID 26186194, 28514442, 33961781].
PEX19 interacts with SEMA4C (BioGRID) [PMID 33961781]; SIGLECL1 (IntAct/BioGRID) [PMID 28514442, 33961781]; SLC15A3 (IntAct/BioGRID) [PMID 30833792]; SLC25A17 (IntAct/BioGRID/HPRD) [PMID 10704444, 11402059, 14709540]; SLC25A51 (BioGRID) [PMID 32877691]; SLC27A1 (BioGRID) [PMID 33961781]; SLC27A4 (BioGRID) [PMID 26186194, 33961781]; SLC34A1 (HPRD) [PMID 14558883]; SLC35A1 (HPRD) [PMID 16280322]; SMAD2 (IntAct/BioGRID) [PMID 15231748]; SMARCA4 (BIND) [PMID 15780937]; SOAT1 (IntAct/BioGRID) [PMID 26186194, 28514442]; SPN (BioGRID) [PMID 33961781]; SPRING1 (IntAct/BioGRID) [PMID 28514442, 33961781]; SRPK1 (IntAct/BioGRID) [PMID 21988832]; STIP1 (IntAct) [PMID 25036637]; STK3 (IntAct/BioGRID) [PMID 21988832]; SUOX (IntAct/BioGRID) [PMID 32296183]; TAF1 (BIND) [PMID 15899964, 15988478]; THRA (BIND) [PMID 15808511]; TMEM54 (IntAct/BioGRID) [PMID 21988832]; TMTC4 (IntAct/BioGRID) [PMID 26186194, 28514442, 33961781]; TMX2 (BioGRID) [PMID 26186194]; TOMM20 (IntAct/BioGRID) [PMID 29568061]; TPST2 (BioGRID) [PMID 33961781].
PEX19 interacts with TPTE2 (IntAct/BioGRID) [PMID 27880917, 28675297]; TTF2 (IntAct/BioGRID) [PMID 26186194, 28514442, 33961781]; TUSC3 (BioGRID) [PMID 26186194, 33961781]; TXN2 (IntAct/BioGRID) [PMID 32296183]; UBAC2 (IntAct/BioGRID) [PMID 22119785]; UNC93B1 (IntAct/BioGRID) [PMID 30833792]; UQCR10 (BioGRID) [PMID 26186194]; UQCRH (IntAct/BioGRID) [PMID 26186194, 28514442, 33961781]; UXS1 (IntAct/BioGRID) [PMID 26186194, 28514442, 33961781]; VASP (BioGRID) [PMID 34079125]; VCP (BioGRID) [PMID 23457492]; XPO1 (BioGRID) [PMID 26673895]; YME1L1 (BioGRID) [PMID 33961781]; ZBTB33 (BIND) [PMID 15543138]; ZFPL1 (BioGRID) [PMID 34079125].